L-Arginine:glycine amidinotransferase deficiency ORPHA:35704
Homo sapiens, Enrichr library Orphanet Augmented 2021

Set type: genes associated with a disease
Resource: http://www.orphadata.org/

Genes (101):
- SLC6A1 (solute carrier family 6 member 1)
- CYP7B1 (cytochrome P450 family 7 subfamily B member 1)
- ANO5 (anoctamin 5)
- PROX1 (prospero homeobox 1)
- NTRK2 (neurotrophic receptor tyrosine kinase 2)
- KCNJ10 (potassium inwardly rectifying channel subfamily J member 10)
- GABRB2 (gamma-aminobutyric acid type A receptor subunit beta2)
- PRR18 (proline rich 18)
- ALDH6A1 (aldehyde dehydrogenase 6 family member A1)
- CHL1 (cell adhesion molecule L1 like)
- ITGA9 (integrin subunit alpha 9)
- PEG3 (paternally expressed 3)
- ACSM5 (acyl-CoA synthetase medium chain family member 5)
- ABAT (4-aminobutyrate aminotransferase)
- TSPAN7 (tetraspanin 7)
- ATP2B2 (ATPase plasma membrane Ca2+ transporting 2)
- PIPOX (pipecolic acid and sarcosine oxidase)
- CNTN4 (contactin 4)
- MRC1 (mannose receptor C-type 1)
- ADAMTSL2 (ADAMTS like 2)
- RNASE1 (ribonuclease A family member 1, pancreatic)
- PAIP2B (poly(A) binding protein interacting protein 2B)
- CYP3A4 (cytochrome P450 family 3 subfamily A member 4)
- PAH (phenylalanine hydroxylase)
- PPP1R1A (protein phosphatase 1 regulatory inhibitor subunit 1A)
- KCNN3 (potassium calcium-activated channel subfamily N member 3)
- AC007325
- ALDH1L1 (aldehyde dehydrogenase 1 family member L1)
- KLKB1 (kallikrein B1)
- DUSP26 (dual specificity phosphatase 26)
- EDNRB (endothelin receptor type B)
- PRXL2A (peroxiredoxin like 2A)
- SLCO2B1 (solute carrier organic anion transporter family member 2B1)
- APOB (apolipoprotein B)
- NDRG2 (NDRG family member 2)
- VSIG4 (V-set and immunoglobulin domain containing 4)
- PTPRD (protein tyrosine phosphatase receptor type D)
- PTPRT (protein tyrosine phosphatase receptor type T)
- IGSF21 (immunoglobin superfamily member 21)
- GPIHBP1 (glycosylphosphatidylinositol anchored high density lipoprotein binding protein 1)
- RASL12 (RAS like family 12)
- C6 (complement C6)
- TMEM176A (transmembrane protein 176A)
- GPD1 (glycerol-3-phosphate dehydrogenase 1)
- CP (ceruloplasmin)
- TMEM132C (transmembrane protein 132C)
- DTX4 (deltex E3 ubiquitin ligase 4)
- TMEM176B (transmembrane protein 176B)
- C1QA (complement C1q A chain)
- SPARCL1 (SPARC like 1)
- SELENOP (selenoprotein P)
- INSR (insulin receptor)
- HABP2 (hyaluronan binding protein 2)
- MTTP (microsomal triglyceride transfer protein)
- DLG2 (discs large MAGUK scaffold protein 2)
- FHL5 (four and a half LIM domains 5)
- ATP1A2 (ATPase Na+/K+ transporting subunit alpha 2)
- RASSF4 (Ras association domain family member 4)
- GJB1 (gap junction protein beta 1)
- TF (transferrin)
- DPYS (dihydropyrimidinase)
- SEC16B (SEC16 homolog B, endoplasmic reticulum export factor)
- AGT (angiotensinogen)
- SHISA6 (shisa family member 6)
- HAPLN4 (hyaluronan and proteoglycan link protein 4)
- PLPPR1 (phospholipid phosphatase related 1)
- F11 (coagulation factor XI)
- L3MBTL4 (L3MBTL histone methyl-lysine binding protein 4)
- HLF (HLF transcription factor, PAR bZIP family member)
- SORBS1 (sorbin and SH3 domain containing 1)
- CHN2 (chimerin 2)
- C1QC (complement C1q C chain)
- AQP4 (aquaporin 4)
- MRO (maestro)
- ALDH2 (aldehyde dehydrogenase 2 family member)
- CTNNA3 (catenin alpha 3)
- SLC2A2 (solute carrier family 2 member 2)
- PDZRN4 (PDZ domain containing ring finger 4)
- FXYD1 (FXYD domain containing ion transport regulator 1)
- FOLR2 (folate receptor beta)
- FXYD6 (FXYD domain containing ion transport regulator 6)
- LGI4 (leucine rich repeat LGI family member 4)
- BBOX1 (gamma-butyrobetaine hydroxylase 1)
- RAMP3 (receptor activity modifying protein 3)
- RAPGEF5 (Rap guanine nucleotide exchange factor 5)
- ELAVL4 (ELAV like RNA binding protein 4)
- PARM1 (prostate androgen-regulated mucin-like protein 1)
- SLC22A7 (solute carrier family 22 member 7)
- MAOB (monoamine oxidase B)
- C1QB (complement C1q B chain)
- A2M (alpha-2-macroglobulin)
- ALDOB (aldolase, fructose-bisphosphate B)
- DAO (D-amino acid oxidase)
- RBP4 (retinol binding protein 4)
- CTXND1 (cortexin domain containing 1)
- GATM (glycine amidinotransferase)
- APOE (apolipoprotein E)
- APLNR (apelin receptor)
- RGN (regucalcin)
- PHYHIPL (phytanoyl-CoA 2-hydroxylase interacting protein like)
- CYP2C8 (cytochrome P450 family 2 subfamily C member 8)
